Transcription factor: DMBX1 (diencephalon/mesencephalon homeobox 1)
Species: Homo sapiens
Database: ChEA3 tissue library, breast
Content: genes co-expressed with the factor in samples of this tissue

Co-expressed genes (300):
MAP3K15, MTND4P30, ACTG1P9, NANOG, RP11-570L14.1, NIM1K, LRMDA, RP11-58E21.1, SLC51A, IDO2, TCF23, AP006285.1, AP006285.2, XXBAC-BCX105G6.12, LRRC37A9P, SLC36A2, ZNF556, TVP23C, DHODH, FBXW10, ATP1A4, TSSC2, TMEM130, RP11-567M21.3, DLEU1,
MTCO1P25, ZNF321P, FUT1, SMIM31, PRR23C, RP11-307A17.2, CCDC163, MYT1L, OLA1P2, DAPK2, C2orf81, ZNF345, NDE1P2, RAD51D, OPRD1, AL354828.2, RP11-77H9.1, AC136289.1, PABIR3, KCNN1, POU5F1B, HAMP, RP1-296G17.3, RIPPLY3, DDX50P1,
MOGAT3, C8orf74, CA5A, PRND, ODAPH, MSANTD1, DUX4L18, VAV1, SPACA9, PSMD10P2, CATSPER2, CDHR4, CNR2, GEMIN6, TSLIG3C, HSCB, KCTD19, ACBD7, FAM178B, NMNAT1, SLC47A1, LILRA2, SLC22A20P, BBS5, C16orf95,
ABHD18, LRRC19, FOXL2NB, DDX25, RPL23AP87, PSPN, TYRO3, SAG, APOC1P1, BNIP3P37, LRRC36, SCN10A, RPS6P20, PLA2G4C, ZNF665, WDR31, FAM221A, SLC15A1, FCAR, ZNF674, ZFR2, MIR9-1HG, CFAP97D1, RPL23AP53, OTOA,
ASB11, KLHDC1, LRRD1, OR7D2, RP11-617J18.1, RP11-266I3.1, DEPDC4, LINC02210, TAF8, CEP112, MAST1, AL354828.1, GALNT9, ATP1B4, HOGA1, AICDA, TLCD2, MORN3, C17orf75, RP11-1016B18.1, UBE2L5, ZNF483, ODAD1, C5AR2, CT476828.21,
CT476828.5, TMEM266, GABRG3, HYKK, ZNF329, SLC26A8, RP4-701O16.5, NLRP12, ATCAY, LYRM7, ATP8B3, RP11-308D16.2, SPINK1, SYT5, ANKS4B, ZNF382, ZNF716, CTC-281F24.3, CHRNB4, LPO, NPAP1P3, SNX18P14, CYP17A1, AP005901.1, LRRTM4,
LLNLF-187D8.1, DUSP19, RP11-586D19.1, CD3G, LRRC57, IL12RB1, C20orf144, PLCXD1, MYOZ3, ZNF829, DRAXIN, LCTL, AC010287.1, SETDB2, C2CD3, MAGEB10, CSF2RA, LRRN4CL, ZNF599, HAP1, VSIG1, CCL16, FRMPD1, COL20A1, CASP16P,
MS4A10, RP13-198D9.4, RP11-111M22.2, AC110926.4, RP11-809N15.3, SLC19A4P, RNASE10, IZUMO1, ZNF101, RAD9B, NDST3, MPLKIP, RP11-551L14.4, CLNK, MRLN, ZNF490, TANGO2, SULT1C5P, CRIPTO3, SCN3B, PSG8, RP11-44F14.1, MORN4, SWSAP1, ZNF567,
GYG2P1, LIN7B, RP11-15G8.1, ZNF396, SH2D3A, XPNPEP3, SNX29P2, RP11-74M13.4, PCDH11Y, ZNF850, RP11-390M11.1, PNLIPRP1, CTD-2547L16.3, RPH3A, SLC4A5, LMNTD1, C10orf143, SLC5A5, PCDHGA6, DPY19L2P2, RP11-10O17.1, AMDHD1, E2F2, ESRRAP2, CCDC81,
ZNF283, RP11-266L9.1, ZNF726, AL590235.1, RP11-805L22.2, ZNF549, RP11-506B6.7, CTD-3088G3.8, TLCD3B, CA14, GTF2IP11, ZNF713, ZNF724, CCR4, ABCB9, MED9, STMND1, ZNF844, CTD-2568A17.1, SLC28A2, ZNF99, MOBP, NAP1L6P, UPB1, RP11-382D8.5,
DACT3, RP11-44D5.1, SERPINA10, GTF2IP7, RP11-365F18.3, MEIOC, ELOCP33, GTF2IRD2P1, C2orf80, RP11-286N22.8, FBXO48, BNIP3P28, ZNF774, ST8SIA5, NR5A2, MAPKAPK5, CDH7, ATP6V0D2, ZNF835, IGHVII-20-3, CTD-2245F17.3, NOS2P3, ZNF554, AC083899.1, PCDHB1,
ZFP42, GFAP, RP11-169L17.3, HRH4, GCNT3, MCF2L2, RP11-648O15.1, HSP90AB7P, DNAL1, TPT1P6, NR1I3, AKAP6, RSPH10B2, SIGLEC8, ZNF683, CNBD2, LAMB4, MANSC1, LRRC2, TSPAN10, CREG2, SEC22A, AC016712.1, SEC14L6, ZNF347
